Disease: developmental and epileptic encephalopathy 3
Species: Caenorhabditis elegans
Database: Alliance of Genome Resources disease annotations
Description: A developmental and epileptic encephalopathy characterized by onset in the first months of life of erratic, typically myoclonic, refractory seizures that has material basis in homozygous or compound heterozygous mutation in the SLC25A22 gene on chromosome 11p15.
Identifier: DOID:0080440
Synonyms: DEE3; early infantile epileptic encephalopathy 3; EIEE3; neonatal myoclonic epilepsy with suppression-burst pattern; SLC25A22-RELATED DISORDER
Parent terms: is a early infantile epileptic encephalopathy; is a autosomal recessive disease; is a developmental and epileptic encephalopathy; is a early myoclonic encephalopathy
Evidence codes: IEA electronic annotation

Associated genes (2):
- slc-25A18.2 (SLC (SoLute Carrier) homolog): implicated via orthology, IEA based on SLC25A22 (Hsa)
- slc-25A18.1 (Mitochondrial glutamate carrier 1): implicated via orthology, IEA based on SLC25A22 (Hsa)
